Organism: Canis lupus familiaris
Source: Gene Ontology annotations
Aspect: cellular component
Evidence codes: IBA biological aspect of ancestor

Genes annotated directly: is active in, IBA (6):
LOC119868838, SEPTIN1, SEPTIN10, SEPTIN12, SEPTIN14, SEPTIN7

GO term: septin ring
A tight ring-shaped structure that forms in the division plane at the site of cytokinesis; composed of members of the conserved family of filament-forming proteins called septins as well as septin-associated proteins. This type of septin structure is observed at the bud neck of budding fungal cells, at the site of cell division in animal cells, at the junction between the mother cell and a pseudohyphal projection, and also within hyphae of filamentous fungi at sites where a septum will form.
Identifier: GO:0005940
Parent terms: is a septin cytoskeleton; part of cytoskeleton; part of cell cortex
